Relations of Homo sapiens FZD2 in curated interaction databases, through Pathway Commons

FZD2 interacts with ADAM33 (BioGRID) [PMID 33961781]; ADGRG5 (IntAct/BioGRID) [PMID 28514442, 33961781]; ARSL (BioGRID) [PMID 33961781]; ATP2B2 (BioGRID) [PMID 33961781]; C15orf32 (BioGRID) [PMID 33961781]; CLEC12B (BioGRID) [PMID 33961781]; CLEC2D (BioGRID) [PMID 33961781]; DLG4 (BioGRID/HPRD) [PMID 12067714]; DPM2 (BioGRID) [PMID 33961781]; ENTREP1 (IntAct/BioGRID) [PMID 26186194, 28514442, 33961781]; FZD7 (BioGRID) [PMID 33961781]; GABRE (BioGRID) [PMID 26186194, 33961781]; GPR21 (IntAct/BioGRID) [PMID 28514442, 33961781]; GPR52 (BioGRID) [PMID 26186194, 33961781]; HTR3C (BioGRID) [PMID 26186194, 33961781]; KCNJ10 (BioGRID) [PMID 33961781]; KCNMB3 (BioGRID) [PMID 33961781]; KLRC2 (BioGRID) [PMID 33961781]; KRTCAP3 (BioGRID) [PMID 33961781]; LAMP1 (IntAct/BioGRID) [PMID 28514442, 33961781]; LDLRAD1 (BioGRID) [PMID 33961781]; LHFPL5 (BioGRID) [PMID 33961781]; LRRC55 (BioGRID) [PMID 33961781]; LYPD6 (IntAct/BioGRID) [PMID 26186194, 28514442, 33961781]; MPPE1 (IntAct/BioGRID) [PMID 28514442, 33961781].
FZD2 interacts with MS4A15 (BioGRID) [PMID 33961781]; NKAIN1 (BioGRID) [PMID 33961781]; NRN1 (IntAct/BioGRID) [PMID 28514442, 33961781]; OR10H2 (BioGRID) [PMID 33961781]; OR1D4 (BioGRID) [PMID 33961781]; OR1M1 (BioGRID) [PMID 33961781]; P2RY1 (BioGRID) [PMID 33961781]; PTGIR (IntAct/BioGRID) [PMID 28514442, 33961781]; ROR2 (HPRD) [PMID 12839624]; RXFP1 (BioGRID) [PMID 33961781]; SCAP (BioGRID) [PMID 33961781]; SCGB1C1 (BioGRID) [PMID 33961781]; SCN4A (BioGRID) [PMID 33961781]; SIDT2 (BioGRID) [PMID 33961781]; SLC39A12 (BioGRID) [PMID 33961781]; SLC39A4 (BioGRID) [PMID 26186194, 33961781]; SMIM5 (BioGRID) [PMID 33961781]; STAT3 (IntAct) [PMID 25417160]; STS (BioGRID) [PMID 33961781]; SYNE4 (BioGRID) [PMID 26186194, 33961781]; TMC4 (BioGRID) [PMID 33961781]; TMEM107 (BioGRID) [PMID 33961781]; TMEM169 (BioGRID) [PMID 33961781]; TMEM199 (BioGRID) [PMID 33961781]; TMPRSS11B (IntAct/BioGRID) [PMID 28514442, 33961781].
FZD2 interacts with TMPRSS12 (IntAct/BioGRID) [PMID 28514442]; TSPAN15 (BioGRID) [PMID 33961781]; TTYH1 (BioGRID) [PMID 33961781]; UPK1A (IntAct/BioGRID) [PMID 28514442]; VNN2 (BioGRID) [PMID 33961781]; WNT3A (IntAct/BioGRID) [PMID 19910923, 29748286]; WNT5A (BioGRID) [PMID 19910923]; ZACN (BioGRID) [PMID 26186194, 33961781].